Organism: Homo sapiens
Source: Enrichr library Elsevier Pathway Collection
Set type: genes taking part in a curated pathway
Resource: http://www.transgene.ru/disease-pathways/

Genes (23):
ATP1A1, ATP2B1, ATP2B2, ATP2B4, CAPN2, CASR, CAST, CAT, CRYAA, CRYAB, CRYGB, CRYGC, CRYGD, GJA3, GJA8, GJC2, GPX1, GSR, MIP, SLC8A1, SOD1, TGM2, VIM

Gene set: Age-Related Cataract
